# NKX2-1 (NK2 homeobox 1)

Organism: Homo sapiens
Source: ChEA3 tissue library, cervix
Content: genes co-expressed with the factor in samples of this tissue

Co-expressed genes (300):
FOXO6, NKX2-8, LRRC26, RP11-80H5.5, MRPL41, HPD, LRFN1, EFNA2, NICOL1, CH507-9B2.2, AL034550.1, DNMT3L, RTN4R, RTN4RL1, CTD-2410N18.5, CTXN1, TMEM160, CBFA2T3, CYCSP6, SNCG, ATP6V0C, RP5-1061H20.3, DLX3, CHCHD10, ALKBH7,
RP11-352E6.2, EMC6, RP11-342M3.2, AC003006.7, RPL36, TRIM6-TRIM34, DPM3, BARX1, MLF2, CALY, PRRX2, SOX18, NME4, RP11-425L10.1, SRIP3, CLPP, SGCA, CTB-162E12.1, CACNG3, FAM171A2, MMP15, LAGE3, CTC-554D6.1, REEP6, NRGN,
AC009065.1, WNT6, GJD3, S1PR5, RBMXL2, CTD-2008P7.6, ABCC11, AC009299.5, USP2, RPLP2P1, URGCP-MRPS24, HRCT1, GPX4, INPP5J, DRD4, RNASEK, GADD45GIP1, MRPS34, MIF, RPRM, BPIFB4, PRR7, PVRIG2P, GATA5, SDF2L1,
GFY, CPLX1, NDUFB10, HOXD4, HSPB7, MKRN4P, MTND1P15, ECH1, RPL18AP15, EGLN1P1, WBP2, SYCE3, PAFAH1B3, MRPL34, RP11-159J3.1, KLF18, GAMT, TLX3, CXXC1, LMAN2, GIP, CTU1, CCDC169-SOHLH2, CAMK2N2, SYT7,
TUBB8P5, HEY2, RWDD4P2, FAM8A6P, CYB5R3, CTD-2616J11.11, C19orf81, RTN4RL2, FAM78A, RP11-831H9.11, POLRMTP1, PLPPR2, SPDYC, RP11-174O3.1, CCDC116, RPS16P9, CSAG4, NHERF1, RP5-862P8.3, PLIN4, PPIAP22, SYNGR3, MRPL23, ATP5F1D, ITPKA,
CCDC107, JSRP1, ORAI1, BPIFA2, RP1-169K13.3, COX5B, RTN2, TSR3, CDKN2A, AC009336.19, RP1-179P9.3, GSTA3, C19orf53, OTX1, NHLH1, MSMP, NXPH4, RP11-529A4.4, ASS1P4, ISL2, RP11-251G23.2, CCNO, ELANE, IRX3, NDUFA3,
H3P44, AKT1S1, VKORC1, CTD-2134P3.2, XTBD1P1, GRINA, PEBP4, PDXP, ENTPD2, HCN2, AC112497.1, GIPC3, FZD2, ZNF296, PALM, CBX4, RP11-313M3.1, SELENOO, RP11-889L3.4, MT-ND4, IGSF8, TLE5, MRPL4, LYPD3, OAF,
SOX12, IDH3G, AC098831.4, SPATC1L, MAPK4, HOMER2P1, AMHR2, PIK3R2, SLC7A5, POLR2L, BORCS6, AC006011.4, SNTA1, INO80B, MPV17L2, ETV2, CCDC51, TUFM, MIR1199, RP11-317N8.4, SP8, RHOV, SERPINH1, CSAG1, MNX1,
NR2F6, ROGDI, HOXC13, RAB5C, CTD-2192J16.22, YBX1P2, FOXL2, NYX, UBE2M, CEBPA, CKB, RP11-446E24.4, KREMEN2, PHLDA2, NAA38, ATN1, CTC-435M10.3, DHRSX, RP11-419C19.3, CTD-2200P10.1, FAM174C, CROCCP1, NKD2, AC009517.2, EXOSC4,
GET3, CTD-3148I10.9, GALR3, NRTN, C6orf136, PFDN6, FGFRL1, TRIR, CXXC5, SLC25A1, CD70, PAGE1, RP11-571M6.15, GDPD3, CCDC85B, PEMT, RPL19P18, IMPDH1P10, SIGMAR1, CXorf58, RP11-655B23.1, RPLP2, NIPSNAP1, RS1, CH507-9B2.4,
SLC25A22, MCAT, CTD-2587H24.4, RHOT1P3, MON1A, RP1-4G17.5, GSK3A, RNF126, ADAMTSL5, OR2S1P, RP11-15K19.2, RPL24P7, LY6E, CLPTM1, IQSEC2, PRTN3, TFPT, SNRPD2, DNMT3B, TLE2, FAM234A, CITED4, MEIOSIN, FLYWCH2, CBX8,
AC087499.5, MTCO1P18, AC129492.1, POLDIP3, PTMS, CTAG2, MRPS12, GOLGA8UP, CCDC124, LTBR, RP11-114H7.2, SDF4, BSG, RP11-566K11.2, TESK1, SLC39A3, ISM1, PNKD, CPA5, DLX2, ENTREP3, RP11-474G23.1, RP11-1042B17.1, ZNF579, SNRNP25
